# snRNA export from nucleus

Organism: Bos taurus
Source: Gene Ontology annotations
Aspect: biological process
Evidence codes: IBA biological aspect of ancestor; IEA electronic annotation; ISS sequence or structural similarity

The directed movement of snRNA from the nucleus to the cytoplasm.

Genes annotated directly (4):
- PHAX (phosphorylated adaptor for RNA export): involved in, IEA; IBA
- NCBP1 (nuclear cap binding protein subunit 1): involved in, IEA
- NCBP2 (nuclear cap binding protein subunit 2): involved in, ISS
- NCBP3 (nuclear cap binding subunit 3): involved in, IEA

Identifier: GO:0006408
Synonyms: snRNA export from cell nucleus; snRNA export out of nucleus; snRNA transport from nucleus to cytoplasm; snRNA-nucleus export
Parent terms: is a RNA export from nucleus; is a snRNA transport
